pre-miRNA processing
Dictyostelium discoideum, Gene Ontology annotations

A process involved in the conversion of a pre-microRNA transcript into a mature microRNA molecule.

Identifier: GO:0031054
Synonyms: pre-microRNA processing
Parent terms: is a miRNA processing
Aspect: biological process
Evidence codes: IMP mutant phenotype

Genes annotated directly (1):
- drnB (dicer-like protein): acts upstream of or within, IMP PMID:22875808
